# Lung v1-L2-Proximal Ciliated

Organism: Homo sapiens
Source: Enrichr library Azimuth 2023
Set type: marker genes of a cell type
Resource: https://azimuth.hubmapconsortium.org/

Genes (9):
- AKAP14 (A-kinase anchoring protein 14)
- ATP6AP1-DT (ATP6AP1 divergent transcript)
- CALML4 (calmodulin like 4)
- CD24 (CD24 molecule)
- HCG14 (HLA complex group 14)
- LINC01571 (long independently transcribed non-coding RNA 1571)
- MRPL41 (mitochondrial ribosomal protein L41)
- TP53AIP1 (tumor protein p53 regulated apoptosis inducing protein 1)
- UCP2 (uncoupling protein 2)
